Organism: Homo sapiens
Source: DGIdb

Targets (4):
- CSF1R (colony stimulating factor 1 receptor): inhibitor; GuideToPharmacology
- KIT (KIT proto-oncogene, receptor tyrosine kinase): inhibitor; GuideToPharmacology
- PDGFRA (platelet derived growth factor receptor alpha): inhibitor; GuideToPharmacology
- PDGFRB (platelet derived growth factor receptor beta): inhibitor; GuideToPharmacology

Compound: BPR1R024
